Organism: Danio rerio
Source: Gene Ontology annotations
Aspect: cellular component
Evidence codes: IBA biological aspect of ancestor

Genes annotated directly (1):
- itga10: part of, IBA

GO term: integrin alpha10-beta1 complex
An integrin complex that comprises one alpha10 subunit and one beta1 subunit.
Identifier: GO:0034680
Synonyms: alpha10-beta1 integrin complex
Parent terms: is a integrin complex
